# 5'-3' RNA polymerase activity

Organism: Gallus gallus
Source: Gene Ontology annotations
Aspect: molecular function
Evidence codes: IEA electronic annotation

Catalysis of the reaction: nucleoside triphosphate + RNA(n) = diphosphate + RNA(n+1); the synthesis of RNA from ribonucleotide triphosphates in the presence of a nucleic acid template, via extension of the 3'-end.

Genes annotated directly (1):
- POLR3A (RNA polymerase III subunit A): enables, IEA

Further genes annotated to more specific terms (22):
- POLR1A (RNA polymerase I subunit A)
- POLR1B (polymerase (RNA) I polypeptide B, 128kDa)
- POLR1C (RNA polymerase I subunit C)
- POLR1D (RNA polymerase I subunit D)
- POLR2A (RNA polymerase II subunit A)
- POLR2B (RNA polymerase II subunit B)
- POLR2C (RNA polymerase II subunit C)
- POLR2E (RNA polymerase II subunit E)
- POLR2F (RNA polymerase II subunit F)
- POLR2H (RNA polymerase II subunit H)
- POLR2I (RNA polymerase II subunit I)
- POLR2J (polymerase (RNA) II (DNA directed) polypeptide J, 13.3kDa)
- POLR2K (RNA polymerase II subunit K)
- POLR2L (RNA polymerase II subunit L)
- POLR3B (RNA polymerase III subunit B)
- POLR3H (RNA polymerase III subunit H)
- POLR3K (RNA polymerase III subunit K)
- POLRMT (RNA polymerase mitochondrial)
- PRIM1 (primase (DNA) subunit 1)
- PRIM2 (primase (DNA) subunit 2)
- PRIMPOL (primase and DNA directed polymerase)
- TERT (telomerase reverse transcriptase)

Identifier: GO:0034062
Parent terms: is a RNA polymerase activity
Child terms with annotated genes: DNA-directed RNA polymerase activity (22); RNA-directed RNA polymerase activity (3)
